Gene list: nitric-oxide synthase complex
Species: Homo sapiens
Database: Enrichr library Jensen COMPARTMENTS
Set type: proteins located in a subcellular compartment
Resource: http://compartments.jensenlab.org/

Genes (236):
ABCD2, ACE, ACE2, ACTB, ADAMTS20, ADAMTS5, ADM, ADRB3, AGMO, AGTR1, AGTR2, AIF1, AKT1, ALB, ANXA10, ANXA5, APOE, AQP4, ARG1, ARHGEF12, ATP2B4, BAX, BCL2L1, BCS1L, BDNF,
BLVRB, BTBD9, CALB1, CALB2, CALM1, CALM2, CALM3, CASP1, CASP3, CASP8, CASP9, CAT, CAV1, CAV3, CCL2, CCL5, CD163, CD4, CD40, CD55, CD68, CD8A, CHAT, CHUK, CREB1,
CTH, CTNNB1, CXCL10, CYBA, CYBB, CYCS, CYP2E1, DAG1, DDAH2, DECR1, DLG2, DLG4, DMD, DMTF1, DNM2, DNTT, DTNA, DUOX1, DUOX2, DYNLL1, EDA, EDN1, EDNRB, ELANE, ELAVL3,
ELOVL1, EPRS1, ESR1, FASLG, FBXO32, FOS, FOXM1, GAD1, GADD45B, GAL, GAP43, GAPDH, GCH1, GDNF, GFAP, GPR132, GPX1, GRIN1, GRIN2B, GSTA1, HBA1, HIF1A, HMGB1, HMOX1, HMOX2,
HSPA4, HSPA4L, HSPA5, HSPB7, ICAM1, IFNB1, IFNG, IKBKB, IL10, IL1A, IL1B, IL6, INS, IRF1, IRF2, ITGAM, JUN, JUND, KIT, KNG1, LEP, MAOB, MAP2, MAPK14, MAPK3,
MAPK8, MARCHF7, MEMO1, MIR661, MMD, MMP13, MMP2, MMP3, MMP9, MOG, MPO, MRC1, MSMP, MYD88, NCF1, NCF2, NFE2L2, NFKB1, NFKBIA, NFKBIB, NGF, NIT1, NOA1, NOS1, NOS1AP,
NOS2, NOS3, NOSIP, NOSTRIN, NOX1, NOX4, NOX5, NPS, NPY, NRF1, OXT, P2RX2, PARP1, PDE5A, PDLIM3, PDYN, PLA2G2E, PNOC, PPARA, PPARG, PRKG1, PTAFR, PTGES, PTGS1, PTGS2,
PVALB, RAPGEF1, RBFOX3, REL, RELA, REN, RETNLB, S100B, SBNO2, SGCA, SGCD, SHPK, SIRPB1, SIRT1, SKOR1, SLC11A1, SLC17A6, SLC17A8, SLC18A3, SLC2A1, SLC6A3, SLC7A2, SNCA, SNTA1, SNTB1,
SNTB2, SOCS1, SOD1, SOD3, SPHK1, SPHK2, SPIC, SPP1, SPSB1, SST, STAT1, STAT3, SYP, TAC1, TACR1, TGFB1, TH, TIMP1, TJP1, TLCD3A, TLR2, TLR4, TNF, TP53, TRPV1,
UCHL1, UCP2, UTRN, VCAM1, VEGFA, VIP, VWF, XK, ZC3H12A, ZC3H12B, ZC3H12C
